Organism: Caenorhabditis elegans
Source: WormEnrichr library Phenotypes WormBase 2018
Set type: genes associated with a phenotype

Genes (42):
- 21ur-15611 (ncRNA)
- 21ur-8828 (ncRNA)
- abts-1 (Anion exchange protein)
- acr-2 (Acetylcholine receptor subunit beta-type acr-2)
- atrn-1 (CUB domain-containing protein)
- bar-1 (Beta-catenin/armadillo-related protein 1)
- C11E4.15 (ncRNA)
- cav-1 (Caveolin;Caveolin-1)
- ced-6 (Cell death protein 6)
- dbl-1 (Protein dbl-1)
- del-8 (DEgenerin Like)
- eat-16 (RGS domain-containing protein;Regulator of G-protein signaling 7)
- eat-6 (Sodium/potassium-transporting ATPase subunit alpha)
- egl-4 (cGMP-dependent protein kinase;cGMP-dependent protein kinase egl-4)
- egl-8 (1-phosphatidylinositol 4,5-bisphosphate phosphodiesterase;1-phosphatidylinositol 4,5-bisphosphate phosphodiesterase beta egl-8;Phosphoinositide phospholipase C)
- emb-27 (Cell division cycle protein 16 homolog)
- F02E8.9 (ncRNA)
- gar-2 (G-protein coupled receptors family 1 profile domain-containing protein;Muscarinic acetylcholine receptor gar-2)
- glf-1 (Amine oxidase domain-containing protein)
- goa-1 (Guanine nucleotide-binding protein G(o) subunit alpha)
- gsa-1 (Guanine nucleotide-binding protein G(s) subunit alpha)
- mir-4932 (ncRNA)
- ncr-1 (NPC intracellular cholesterol transporter 1 homolog 1)
- npr-1 (Neuropeptide receptor npr-1)
- nsy-1 (Mitogen-activated protein kinase kinase kinase nsy-1;mitogen-activated protein kinase kinase kinase)
- ocrl-1 (Rho-GAP domain-containing protein)
- rpm-1 (E3 ubiquitin-protein ligase rpm-1)
- sek-1 (Dual specificity mitogen-activated protein kinase kinase sek-1)
- sma-3 (Dwarfin sma-3)
- sma-4 (Dwarfin sma-4;MH2 domain-containing protein)
- sma-6 (Serine/threonine-protein kinase receptor sma-6)
- smn-1 (Tudor domain-containing protein)
- snf-10 (Transporter)
- tom-1 (Lethal giant larvae homologue 2 domain-containing protein;V-SNARE coiled-coil homology domain-containing protein)
- unc-108 (Ras-related protein Rab-2)
- unc-11 (Phosphatidylinositol-binding clathrin assembly protein unc-11)
- unc-25 (Glutamate decarboxylase;Glutamate decarboxylase 1)
- unc-3 (Transcription factor unc-3)
- unc-31 (Calcium-dependent secretion activator)
- unc-47 (Vesicular GABA transporter)
- unc-53 (Adapter protein unc-53;Calponin-homology (CH) domain-containing protein)
- unc-73 (CRAL-TRIO domain-containing protein;DH domain-containing protein;Rho guanine nucleotide exchange factor 26;Triple functional domain protein)

Gene set: levamisole hypersensitive WBPhenotype:0000420
